Organism: Homo sapiens
Source: DisGeNET, all sources
Class: Neoplastic Process

Score below 0.1, mostly text-mined (13):
ABL1, CDKN1B, CTNNB1, FANCB, HGF, LTA4H, MYC, STAT3, TP53, MSC, PDLIM7, CIB1, SMUG1

Disease: Pure Erythroid Leukemia
UMLS: C4520841
